microRNA set: Kat8
Species: Mus musculus
Database: miEAA, TransmiR Transcription factors precursor

microRNAs (34):
- mmu-mir-7670
- mmu-mir-1930
- mmu-mir-7648
- mmu-mir-697
- mmu-mir-5620
- mmu-mir-3077
- mmu-mir-7069
- mmu-mir-27b
- mmu-mir-6236
- mmu-mir-1970c
- mmu-mir-423
- mmu-mir-101c
- mmu-mir-6898
- mmu-mir-7654
- mmu-mir-6929
- mmu-mir-339
- mmu-mir-6900
- mmu-mir-324
- mmu-mir-24-1
- mmu-mir-6984
- mmu-mir-709
- mmu-mir-3066
- mmu-mir-8115
- mmu-mir-1893
- mmu-mir-6905
- mmu-mir-7674
- mmu-mir-23b
- mmu-mir-6966
- mmu-mir-7068
- mmu-mir-3091
- mmu-mir-7065
- mmu-mir-6907
- mmu-mir-7237
- mmu-mir-695
